Organism: Homo sapiens
Source: ChEA3 tissue library, cervix
Content: genes co-expressed with the factor in samples of this tissue

Co-expressed genes (300):
GET4, MAP2K7, MAP2K2, ZBTB7A, PWWP2B, DPP9, ALDH16A1, NELFA, DMPK, CSK, SIRT6, DMWD, LMTK3, JUND, SSBP4, NDUFS7, TBC1D10A, SPSB3, TPRN, FBRS, IER5L, GAS2L1, BRAT1, SIPA1, ENKD1,
PNPLA2, MAP1S, UBALD2, SLC25A22, ZBTB42, ZNF219, SERTAD3, CBX4, FLYWCH1, HDHD3, NUBP2, GATA2, FAM174C, TRABD, C1orf159, LRWD1, RP11-977G19.10, MRPL4, RNPEPL1, GMIP, DCAF15, ISOC2, BAP1, ERF, DEAF1,
CDT1, PPP1R37, FBRSL1, SPATA2L, C19orf48P, ZNF628, SNX8, SLC39A3, DOT1L, MOSPD3, REXO1, MIER2, NUDT16L1, ATG4D, LRRC45, ZNF574, RPUSD1, PAM16, AMH, BGLAP, ZNF444, UPK3B, XAB2, ADAT3, SLC37A1,
NFKBIB, PIDD1, NSMF, DEDD2, RAVER1, KXD1, HRAS, RASSF7, IRF2BP1, RHOT2, STRN4, DGKZ, ABCD1, FAM222A, ASPHD1, RHBDL1, SAP25, CSNK1G2, ARHGDIA, GPS1, MRPL38, TMC6, UBALD1, SH3GL1, CLIC3,
GALNS, EVPL, PTPN23, HES7, COMTD1, ZFPM1, OGFR, ZNF282, UNC93B1, AXIN1, PIAS4, EFNA3, SCAF1, TMEM259, CASKIN2, HDAC10, TNK2, ATP6V0D1, CTDSP1, KMT2B, MGRN1, CAPN15, ZNF598, NACC1, MAST3,
PUSL1, C17orf67, CCDC154, GRIN1, PRKCD, NR2F6, ZYX, ZC3H3, MED25, RPL18, IL17RC, APC2, LRP3, NCAPH2, C8G, YJU2, AKT1S1, CCDC88B, ACD, KLF4, MIDN, RP11-552F3.12, GMEB2, RNF126, YIF1B,
SOX13, NDUFA11, WNK4, COPE, ADAMTSL5, ADM5, CYBA, DDX54, SLC2A4RG, BCL9L, MNX1, ARL8A, PTOV1, ZDHHC8, FLYWCH2, MRPL12, NAA38, FAM3A, PERM1, METTL26, CCDC85B, CAMSAP3, CBX2, RP11-540D14.8, GRIN3B,
SCAMP4, TMUB1, DUSP7, TNK1, NR1H2, STRA13, TRIP6, TBC1D10B, ZNF296, PITX1, REEP4, POLD1, MSRB1, GAK, ZBTB7B, SLC25A39, TAF6L, SF3A2, POLR2L, PCSK4, SNAI1, TMEM161A, MICALL2, SPACDR, SCYL1,
PIK3R2, TIMM17B, WDR18, CPTP, ANTKMT, KLC2, MKNK2, SNAPC2, CHMP1A, DGCR6L, RIN1, PDE6G, PTBP1, SLC23A3, SAPCD2, C1QTNF12, MAP3K10, RAB5C, MARCHF9, CDC34, DVL1, RP11-45M22.4, FSCN1, EPOP, GJC2,
CILP2, EPS8L2, DBNDD1, CACTIN, WDR97, PPAN, CNKSR1, AJM1, RILP, FZD9, PLIN3, SOX18, TRAF7, SLC10A3, LIPE, ABTB2, PHRF1, ABHD8, DUSP8, DOHH, MBD6, UBE2O, CLASRP, WFIKKN1, TFAP4,
CRIP1, MYL5, MIF, CTU2, MSLNL, SLC39A13, STARD3, RAB11B, LFNG, SCAND3, CDC42EP4, CORO1B, ZNF653, SACK1H, MATK, GRIN2D, BTBD2, DCXR, HPS6, MAP3K11, CD320, CBX8, CDC42EP1, RTL8C, EGFL7,
SMARCD2, TBL3, HYAL3, VPS37B, APRT, NCLN, RNF31, ZNF787, DDA1, FKBP8, FOXB1, ATP5F1D, PIM3, PITPNM1, ANKRD9, SNRNP70, MRPS34, LIME1, MLST8, SYNGR2, NAPRT, RAB37, CTU1, ADCY9, UNKL

Transcription factor: RFX1 (regulatory factor X1)
